Disease: Autoinflammation with Infantile Enterocolitis
Species: Rattus norvegicus
Database: Rat Genome Database disease ontology annotations
Description: Autoinflammation with infantile enterocolitis is an autosomal dominant disorder characterized by onset of recurrent flares of autoinflammation in early infancy.
Identifier: DOID:9008410
Synonyms: AIFEC; PERIODIC FEVER-INFANTILE ENTEROCOLITIS-AUTOINFLAMMATORY SYNDROME; SYNDROME OF ENTERCOLITIS AND AUTOINFLMMATION CAUSED BY MUTATION OF NLRC4 (SCAN4); Syndrome Of Enterocolitis And Autoinflammation
Parent terms: is a Enterocolitis; is a Hereditary Autoinflammatory Diseases
Evidence codes: ISO sequence orthology

Genes annotated directly (1):
- Nlrc4 (NLR family, CARD domain containing 4): ISO from OMIM; ISO from ClinVar PMID:24033266
